# Pseudohypoaldosteronism

Organism: Homo sapiens
Source: Enrichr library DisGeNET
Set type: genes associated with a disease
Resource: https://www.disgenet.org

Genes (17):
ASIC5, CUL3, GNAS, GNAS-AS1, KCNJ1, KLHL3, MRC1, NR3C2, NR4A1, REN, SCNN1A, SCNN1B, SCNN1G, SGK1, STX16, WNK1, WNK4
